Pathway: Ethanol Fermentation
Species: Homo sapiens
Database: SMPDB, Enrichment Map gene sets
Identifier: SMP0002356

Genes (15):
ADH6, ADH7, FBXO43, GPM2, MAL11, MCM2, PDC1, PDC5, PDC6, PFKM, PGI1, SLC5A5, TPI1, YNR071C, YOR283W
